regulation of follicle-stimulating hormone secretion
Danio rerio, Gene Ontology annotations

Any process that modulates the frequency, rate or extent of the regulated release of follicle-stimulating hormone.

Identifier: GO:0046880
Synonyms: regulation of follicle stimulating hormone secretion; regulation of FSH secretion
Parent terms: is a regulation of gonadotropin secretion
Regulates: regulates follicle-stimulating hormone secretion
Aspect: biological process
Evidence codes: IMP mutant phenotype

Genes annotated directly (1):
- cckbrb (cholecystokinin B receptor b): acts upstream of or within, IMP PMID:39717899
